serpine1
Homo sapiens, Harmonizome dataset GeneRIF Biological Term Annotations

serpin peptidase inhibitor, clade E (nexin, plasminogen activator inhibitor type 1), member 1. This gene encodes a member of the serine proteinase inhibitor (serpin) superfamily. This member is the principal inhibitor of tissue plasminogen activator (tPA) and urokinase (uPA), and hence is an inhibitor of fibrinolysis. Defects in this gene are the cause of plasminogen activator inhibitor-1 deficiency (PAI-1 deficiency), and high concentrations of the gene product are associated with thrombophilia. Alternatively spliced transcript variants encoding different isoforms have been found for this gene. [provided by RefSeq, Sep 2009] (NCBI Entrez Gene Database, 5054)

Set type: biological term
Association: gene-biological term associations from literature-supported statements describing functions of genes
Measurement: association by literature curation

Genes (7):
BMAL1, CD14, MIR449A, MUC3A, PDGFC, SERPINB2, SERPINE1
